Gene set: regulation of endothelial cell chemotaxis
Species: Homo sapiens
Database: Harmonizome dataset GO Biological Process Annotations 2015
Description: Any process that modulates the frequency, rate or extent of endothelial cell chemotaxis. (Gene Ontology, GO_2001026)
Link: http://amigo.geneontology.org/amigo/term/GO:2001026
Set type: biological process

Genes (15):
- FGF2 (fibroblast growth factor 2)
- HSPB1 (heat shock protein family B (small) member 1)
- CXCL13 (C-X-C motif chemokine ligand 13)
- FGF4 (fibroblast growth factor 4)
- FGF18 (fibroblast growth factor 18)
- THBS1 (thrombospondin 1)
- MET (MET proto-oncogene, receptor tyrosine kinase)
- PRKD2 (protein kinase D2)
- NOTCH1 (notch receptor 1)
- PRKD1 (protein kinase D1)
- VEGFA (vascular endothelial growth factor A)
- HRG (histidine rich glycoprotein)
- FGF16 (fibroblast growth factor 16)
- FGF1 (fibroblast growth factor 1)
- SEMA5A (semaphorin 5A)
